Organism: Mus musculus
Source: miRecords validated targets

Validated targets (16):
- Abhd16a (abhydrolase domain containing 16A): PMID 18055230
- Aicda (activation-induced cytidine deaminase): PMID 18450484, 18455451
- Fadd (Fas associated via death domain): PMID 17911593
- Fgf7 (fibroblast growth factor 7): PMID 19701459
- Fos (Fos proto-oncogene, AP-1 transcription factor subunit): PMID 21385848
- Hif1a (hypoxia inducible factor 1, alpha subunit): PMID 21807897
- Ikbke (inhibitor of kappaB kinase epsilon): PMID 17911593
- Jarid2 (jumonji and AT-rich interaction domain containing 2): PMID 18055230
- Maf (MAF bZIP transcription factor): PMID 17463290
- Myb (Myb proto-oncogene, transcription factor): PMID 18055230
- Rheb (Ras homolog enriched in brain): PMID 18055230
- Ripk1 (receptor (TNFRSF)-interacting serine-threonine kinase 1): PMID 17911593
- Sell (selectin, lymphocyte): PMID 21149603
- Socs1 (suppressor of cytokine signaling 1): PMID 19144316; PMID 19699171; PMID 22043967
- Spi1 (Spi-1 proto-oncogene): PMID 18055230
- Trp53inp1 (transformation related protein 53 inducible nuclear protein 1): PMID 17911264

microRNA: mmu-miR-155
